Organism: Homo sapiens
Source: miEAA, NPInter mature

microRNAs (18):
hsa-miR-16-1-3p, hsa-miR-3142, hsa-miR-323a-3p, hsa-miR-340-3p, hsa-miR-34a-3p, hsa-miR-34b-3p, hsa-miR-34c-3p, hsa-miR-4302, hsa-miR-4458, hsa-miR-449a, hsa-miR-449b-3p, hsa-miR-449c-3p, hsa-miR-4500, hsa-miR-524-3p, hsa-miR-525-3p, hsa-miR-605-5p, hsa-miR-648, hsa-miR-98-5p

microRNA set: DDN
